Organism: Xenopus laevis
Source: Gene Ontology annotations
Aspect: biological process
Evidence codes: IDA direct assay; IMP mutant phenotype; ISS sequence or structural similarity

Genes annotated directly (8):
- hwa.L (huluwa L homeolog): acts upstream of or within, IMP PMID:30467143
- rlim.L (ring finger protein, LIM domain interacting L homeolog): acts upstream of or within, ISS
- wnt11.S (Wnt family member 11 S homeolog): acts upstream of or within, IDA PMID:12121999
- tbxt.S (T-box transcription factor T S homeolog): acts upstream of or within, IMP PMID:11869292
- wnt8a.L (Wnt family member 8A L homeolog): acts upstream of or within, IMP PMID:12121999
- inhbb.L (inhibin subunit beta B L homeolog): acts upstream of or within, IMP PMID:9660951
- rlim.S (ring finger protein, LIM domain interacting S homeolog): acts upstream of or within, IMP PMID:12874135
- tbx20.L (T-box 20 L homeolog): acts upstream of or within, IMP PMID:14550786

Further genes annotated to more specific terms (6):
- edil3.L (EGF like repeats and discoidin domains 3 L homeolog)
- pgat.L (Primordial germ cell-associated transcript protein L homeolog)
- ror2.L (receptor tyrosine kinase like orphan receptor 2 L homeolog)
- pld6.S (phospholipase D family member 6 S homeolog)
- tdrd5.L (tudor domain containing 5 L homeolog)
- grem1.L (gremlin 1, DAN family BMP antagonist L homeolog)

GO term: embryonic axis specification
The establishment, maintenance and elaboration of a pattern along a line or a point in an embryo.
Identifier: GO:0000578
Parent terms: is a axis specification; is a embryonic pattern specification
Child terms with annotated genes: anterior/posterior axis specification, embryo (5); somite rostral/caudal axis specification (1)
